ZEB2 (zinc finger E-box binding homeobox 2) (part 3 of 3)
Homo sapiens, TFLink, small- and large-scale evidence

Targets, continued:
RCAN2, RCAN3, RCBTB2, RCC1, RCC1L, RCC2, RCE1, RCHY1, RCL1, RCN1, RCN3, RCOR1, RCOR3, RCSD1, RD3L, RDH10, RDH11, RDH13, RDH14, RDM1, RECQL5, REEP2, REEP3, REEP5, REEP6,
RELB, RELCH, RELL1, RELN, REPIN1, REPS1, RERE, RERG, RESF1, REST, RETSAT, REV1, REV3L, REX1BD, REXO1, REXO2, REXO4, RFC1, RFC2, RFC4, RFC5, RFESD, RFFL, RFK, RFLNA,
RFTN1, RFWD3, RFX1, RFX2, RFX7, RFXANK, RGCC, RGL1, RGL2, RGL3, RGMA, RGMB, RGP1, RGPD8, RGR, RGS10, RGS12, RGS20, RGS5, RGS9, RGS9BP, RHAG, RHBDD1, RHBDD2, RHBDF1,
RHBDL1, RHCE, RHCG, RHOBTB2, RHOBTB3, RHOC, RHOD, RHOG, RHOQ, RHOV, RHPN1, RIBC1, RIC8B, RICTOR, RIDA, RIF1, RIGI, RILP, RIMBP3, RIMBP3B, RIMOC1, RIMS2, RIN1, RING1, RINT1,
RIOK1, RIOK2, RIOK3, RIPK1, RIPK2, RIPOR1, RIPOR3, RITA1, RLN3, RMC1, RMDN3, RMND1, RMND5B, RMP64, RNASE11, RNASE12, RNASE4, RNASE7, RNASEH1, RNASEH2A, RNASEH2C, RNASEK, RNASEK-C17orf49, RNASEL, RNASET2,
RND1, RND2, RNF10, RNF11, RNF113A, RNF114, RNF121, RNF123, RNF125, RNF130, RNF135, RNF138, RNF139, RNF14, RNF145, RNF149, RNF150, RNF157, RNF168, RNF182, RNF185, RNF187, RNF19A, RNF19B, RNF20,
RNF213, RNF214, RNF215, RNF216, RNF217, RNF220, RNF222, RNF32, RNF34, RNF38, RNF39, RNF4, RNF43, RNF5, RNF6, RNF8, RNFT1, RNFT2, RNGTT, RNH1, RNMT, RNPEP, RNPEPL1, RNPS1, RO60,
ROGDI, ROM1, ROPN1L, ROR1, ROR2, RORA, RP9, RPA2, RPA3, RPAP1, RPAP3, RPF1, RPF2, RPGRIP1L, RPIA, RPL10A, RPL12, RPL13, RPL13A, RPL15, RPL18, RPL18A, RPL19, RPL21, RPL22,
RPL22L1, RPL23, RPL23A, RPL26, RPL26L1, RPL27, RPL27A, RPL28, RPL29, RPL30, RPL31, RPL32, RPL34, RPL35, RPL35A, RPL36, RPL36A, RPL36A-HNRNPH2, RPL36AL, RPL37, RPL38, RPL39, RPL39L, RPL41, RPL5,
RPL6, RPL7, RPL7A, RPL8, RPL9, RPLP0, RPLP1, RPLP2, RPN2, RPP14, RPP21, RPP38, RPP40, RPRD1B, RPS12, RPS13, RPS14, RPS15, RPS15A, RPS17, RPS18, RPS19, RPS19BP1, RPS20, RPS21,
RPS23, RPS24, RPS25, RPS26, RPS27, RPS27A, RPS27L, RPS29, RPS3, RPS3A, RPS6, RPS6KA3, RPS6KA4, RPS6KA5, RPS6KB2, RPS6KC1, RPS6KL1, RPS7, RPS8, RPSA, RPTOR, RPUSD1, RPUSD2, RRAGA, RRAGC,
RRAS, RRAS2, RREB1, RRM1, RRM2, RRM2B, RRN3, RRP15, RRP8, RRP9, RRS1, RSAD2, RSBN1, RSBN1L, RSF1, RSL24D1, RSPH14, RSPH3, RSPH4A, RSPRY1, RSRP1, RTBDN, RTCA, RTCB, RTEL1,
RTEL1-TNFRSF6B, RTF2, RTKN2, RTL10, RTL6, RTN1, RTN4, RTN4IP1, RTN4R, RTN4RL1, RTN4RL2, RTTN, RUBCN, RUFY2, RUFY3, RUFY4, RUNDC1, RUNDC3A, RUNX1T1, RUNX3, RUSC1, RUSF1, RWDD1, RWDD2A, RWDD3,
RWDD4, RXFP3, RXFP4, RXRB, RYBP, RYR1, RYR2, S100A11, S100A13, S100A16, S100A2, S100A5, S100PBP, S100Z, S1PR2, SAAL1, SACK1A, SACK1E, SACK1H, SACM1L, SALL2, SAMD10, SAMD11, SAMD13, SAMD4A,
SAMD4B, SAMD9, SANBR, SAP130, SAP30, SAP30BP, SAPCD2, SAR1B, SARAF, SARNP, SART3, SASS6, SAT1, SAT2, SATB1, SATB2, SAV1, SAXO1, SAXO5, SAYSD1, SBDS, SBF2, SBK1, SBK3, SBNO1,
SC5D, SCAF1, SCAF11, SCAF4, SCAI, SCAMP1, SCAMP3, SCAMP4, SCAMP5, SCAND1, SCAND3, SCAP, SCAPER, SCARB1, SCARB2, SCD, SCFD1, SCFD2, SCG3, SCG5, SCGB1A1, SCGB2A1, SCLT1, SCLY, SCMH1,
SCN1B, SCN4A, SCN4B, SCN5A, SCN8A, SCN9A, SCNM1, SCNN1G, SCO2, SCOC, SCP2, SCRIB, SCRN1, SCRN2, SCRN3, SCRT2, SCYL2, SCYL3, SDAD1, SDC1, SDCBP2, SDCCAG8, SDE2, SDF2L1, SDF4,
SDHAF2, SDHAF3, SDHAF4, SDHB, SDHD, SDR39U1, SDR42E1, SDSL, SEC11A, SEC11C, SEC13, SEC14L1, SEC14L4, SEC14L5, SEC16A, SEC16B, SEC22A, SEC22B, SEC22C, SEC23A, SEC23B, SEC23IP, SEC24A, SEC24B, SEC24C,
SEC24D, SEC31A, SEC61A1, SEC61A2, SEC61B, SEC62, SEC63, SECISBP2, SECISBP2L, SEH1L, SEL1L, SEL1L3, SELENOF, SELENOH, SELENOK, SELENOM, SELENOP, SELENOW, SEMA3B, SEMA4C, SEMA4F, SEMA5B, SEMA6A, SEMA6D, SEMA7A,
SENP1, SENP3, SENP3-EIF4A1, SENP7, SENP8, SEPHS1, SEPHS2, SEPSECS, SEPTIN1, SEPTIN10, SEPTIN12, SEPTIN2, SEPTIN6, SEPTIN9, SERAC1, SERBP1, SERF2, SERGEF, SERHL2, SERINC2, SERINC3, SERINC4, SERINC5, SERP1, SERPINB1,
SERPINB6, SERPINE1, SERPINF1, SERPINI1, SERTAD2, SERTAD3, SESN1, SESN2, SET, SETD1A, SETD2, SETD3, SETD4, SETD5, SETD7, SETD9, SETDB2, SETMAR, SETX, SF3A2, SF3A3, SF3B1, SF3B5, SF3B6, SFN,
SFRP1, SFRP5, SFSWAP, SFT2D2, SFT2D3, SFTA2, SFXN4, SFXN5, SGF29, SGK3, SGMS1, SGPL1, SGSM1, SGSM3, SGTB, SH2B1, SH2B2, SH2B3, SH2D2A, SH2D3A, SH2D3C, SH2D5, SH2D6, SH2D7, SH3BGR,
SH3BGRL2, SH3BP5L, SH3GL1, SH3GL2, SH3GL3, SH3GLB1, SH3GLB2, SH3PXD2A, SH3RF2, SH3RF3, SH3TC1, SHANK2, SHARPIN, SHB, SHBG, SHC1, SHC4, SHF, SHFL, SHISA4, SHISA5, SHISA7, SHLD1, SHLD3, SHMT1,
SHMT2, SHOC2, SHOX2, SHPK, SHROOM1, SHROOM3, SHTN1, SIAH1, SIDT2, SIGIRR, SIGLEC15, SIGLEC6, SIK2, SIKE1, SIM2, SIN3B, SIPA1, SIPA1L1, SIPA1L3, SIRAL2, SIRT1, SIRT2, SIRT3, SIRT4, SIRT5,
SIRT6, SIX1, SIX2, SIX4, SIX5, SKA1, SKAP2, SKIC2, SKIC3, SKIC8, SKIDA1, SKIL, SKP2, SLAIN2, SLAMF6, SLBP, SLC10A4, SLC10A5, SLC11A1, SLC11A2, SLC12A2, SLC12A6, SLC12A8, SLC12A9, SLC13A4,
SLC14A1, SLC16A1, SLC16A11, SLC16A13, SLC16A2, SLC16A5, SLC16A6, SLC17A5, SLC17A7, SLC18B1, SLC1A4, SLC20A1, SLC20A2, SLC22A11, SLC22A4, SLC22A5, SLC23A1, SLC23A2, SLC23A3, SLC24A1, SLC25A1, SLC25A10, SLC25A11, SLC25A12, SLC25A13,
SLC25A19, SLC25A21, SLC25A23, SLC25A24, SLC25A26, SLC25A27, SLC25A28, SLC25A3, SLC25A32, SLC25A33, SLC25A35, SLC25A36, SLC25A37, SLC25A38, SLC25A39, SLC25A40, SLC25A42, SLC25A44, SLC25A5, SLC25A51, SLC25A53, SLC25A6, SLC26A1, SLC26A11, SLC26A2,
SLC26A4, SLC26A6, SLC26A8, SLC26A9, SLC27A1, SLC27A2, SLC27A3, SLC27A4, SLC27A5, SLC29A2, SLC2A1, SLC2A10, SLC2A4, SLC2A4RG, SLC2A8, SLC30A1, SLC30A3, SLC30A6, SLC30A9, SLC31A2, SLC33A1, SLC33A2, SLC35A1, SLC35A2, SLC35A3,
SLC35A5, SLC35B1, SLC35B4, SLC35D4, SLC35E1, SLC35E2A, SLC35E4, SLC35F2, SLC35F5, SLC35G2, SLC35H1, SLC37A2, SLC37A3, SLC38A1, SLC38A10, SLC38A2, SLC38A6, SLC38A7, SLC38A8, SLC38A9, SLC39A11, SLC39A13, SLC39A3, SLC39A4, SLC39A6,
SLC39A7, SLC39A9, SLC3A2, SLC40A1, SLC41A1, SLC41A2, SLC43A2, SLC43A3, SLC44A1, SLC45A2, SLC45A3, SLC45A4, SLC48A1, SLC49A4, SLC4A11, SLC4A1AP, SLC4A2, SLC4A3, SLC4A9, SLC50A1, SLC51A, SLC51B, SLC52A2, SLC5A11, SLC5A2,
SLC5A3, SLC60A1, SLC60A2, SLC67A1, SLC68A1, SLC6A19, SLC6A6, SLC6A8, SLC6A9, SLC71A1, SLC71A2, SLC75A1, SLC7A11, SLC7A4, SLC7A6, SLC7A6OS, SLC7A7, SLC8A2, SLC9A1, SLC9A4, SLC9A5, SLC9A8, SLC9B1, SLC9C2, SLC9D1,
SLCO2A1, SLCO3A1, SLCO4A1, SLCO4C1, SLF1, SLFN12, SLFN14, SLIRP, SLIRP-OT1, SLMAP, SLTM, SLX4, SLX4IP, SLX9, SMAD1, SMAD2, SMAD4, SMAD6, SMAD7, SMAP1, SMARCA2, SMARCA4, SMARCAD1, SMARCAL1, SMARCC1,
SMARCC2, SMARCD1, SMARCD2, SMARCD3, SMARCE1, SMC4, SMC5, SMCHD1, SMCO1, SMCO4, SMCR8, SMG1, SMG5, SMG7, SMG8, SMG9, SMIM10, SMIM10L1, SMIM12, SMIM13, SMIM14, SMIM15, SMIM19, SMIM20, SMIM22,
SMIM24, SMIM26, SMIM30, SMIM33, SMIM36, SMIM7, SMIM8, SMO, SMOX, SMPD1, SMPD3, SMPDL3B, SMS, SMTN, SMTNL2, SMU1, SMUG1, SMURF2, SMYD2, SMYD3, SMYD4, SNAI1, SNAI3, SNAP23, SNAP29,
SNAP47, SNAPC3, SNAPC5, SNAPIN, SNCG, SND1, SNPH, SNRK, SNRNP200, SNRNP25, SNRNP27, SNRNP35, SNRNP48, SNRPA, SNRPB, SNRPB2, SNRPC, SNRPD1, SNRPD2, SNRPD3, SNRPE, SNRPF, SNRPG, SNTA1, SNTB1,
SNTB2, SNU13, SNUPN, SNW1, SNX1, SNX10, SNX11, SNX12, SNX13, SNX14, SNX15, SNX16, SNX17, SNX2, SNX22, SNX25, SNX27, SNX29, SNX3, SNX30, SNX32, SNX33, SNX5, SNX8, SOAT1,
SOCS1, SOCS2, SOCS3, SOCS4, SOCS5, SOCS7, SOD2, SON, SORBS1, SORBS3, SORD, SORT1, SOS1, SOS2, SOST, SOWAHA, SOWAHC, SOX12, SOX13, SOX18, SOX6, SOX7, SOX8, SP1, SP100,
SP140L, SP2, SP4, SP5, SP6, SP7, SP8, SPACA5, SPACA6, SPAG16, SPAG5, SPAG7, SPAG8, SPAG9, SPAST, SPATA12, SPATA2, SPATA24, SPATA2L, SPATA31H1, SPATA33, SPATA9, SPATC1L, SPATS2, SPATS2L,
SPC24, SPCS2, SPDEF, SPDYC, SPECC1, SPEF1, SPEG, SPEN, SPG11, SPG21, SPG7, SPHK2, SPI1, SPIDR, SPIN1, SPINDOC, SPINK2, SPINK4, SPINT1, SPINT2, SPIRE2, SPMIP3, SPMIP8, SPN, SPNS1,
SPOCD1, SPP1, SPPL3, SPRED1, SPRED2, SPRING, SPRR2A, SPRR2D, SPRY1, SPRY2, SPRY3, SPRYD3, SPRYD4, SPRYD7, SPSB3, SPTA1, SPTAN1, SPTB, SPTBN1, SPTBN2, SPTBN4, SPTLC1, SPTSSA, SQLE, SQSTM1,
SRBD1, SRCAP, SRCIN1, SREBF1, SREBF2, SREK1, SREK1IP1, SRF, SRFBP1, SRGAP2, SRGAP3, SRGN, SRP19, SRP54, SRP68, SRP72, SRP9, SRPK1, SRR, SRRD, SRRM1, SRRM2, SRRT, SRSF1, SRSF10,
SRSF11, SRSF2, SRSF3, SRSF4, SRSF7, SRSF9, SRXN1, SS18, SS18L2, SSB, SSBP1, SSBP2, SSBP3, SSBP4, SSC4D, SSC5D, SSH1, SSH2, SSMEM1, SSNA1, SSR1, SSR2, SSR3, SSR4, SSTR5,
SSU72, SSX2IP, ST13, ST20, ST3GAL2, ST3GAL3, ST6GAL1, ST6GALNAC1, ST6GALNAC2, ST6GALNAC4, ST7, ST8SIA6, STAG1, STAG2, STAG3, STAM, STAMBP, STAP2, STAR, STARD10, STARD3, STARD4, STARD5, STARD7, STARD9,
STAT1, STAT2, STAT3, STAT5B, STAT6, STAU1, STAU2, STEAP2, STEAP3, STEEP1, STIL, STIM1, STIMATE, STIMATE-MUSTN1, STK10, STK11, STK11IP, STK17A, STK17B, STK25, STK26, STK32B, STK33, STK35, STK36,
STK38, STK4, STK40, STKLD1, STMN1, STMN3, STMP1, STN1, STOM, STOML1, STOML2, STON2, STOX1, STOX2, STPG1, STPG2, STRA6, STRADA, STRADB, STRBP, STRIP1, STRIP2, STRN, STRN3, STRN4,
STT3B, STUM, STX10, STX11, STX12, STX16, STX16-NPEPL1, STX17, STX18, STX1A, STX2, STX3, STX4, STX6, STX7, STXBP2, STXBP3, STXBP5, STYK1, STYXL1, SUB1, SUCLA2, SUCLG1, SUCNR1, SUCO,
SUDS3, SUFU, SUGCT, SUGP1, SUGP2, SULF2, SULT1A2, SULT2B1, SULT4A1, SULT6B1, SUMF1, SUMF2, SUMO2, SUN1, SUN3, SUOX, SUPT3H, SUPT4H1, SUPT5H, SUPT7L, SUPV3L1, SURF1, SURF2, SUSD1, SUSD3,
SUV39H1, SUV39H2, SV2A, SVBP, SVOP, SWSAP1, SWT1, SYBU, SYCE3, SYCN, SYCP2, SYCP2L, SYDE2, SYF2, SYK, SYMPK, SYNC, SYNCRIP, SYNE2, SYNGAP1, SYNGR1, SYNGR2, SYNGR4, SYNJ1, SYNJ2,
SYNJ2BP, SYNJ2BP-COX16, SYNPO, SYNPO2, SYPL1, SYS1-DBNDD2, SYT14, SYT17, SYT3, SYT5, SYT7, SYTL1, SYVN1, SZRD1, SZT2, TAB1, TAB2, TAB3, TAC1, TACC1, TACC2, TACC3, TACO1, TACR2, TADA1,
TADA3, TAF10, TAF11, TAF12, TAF15, TAF1A, TAF1B, TAF1D, TAF2, TAF3, TAF4, TAF5, TAF5L, TAF6, TAF6L, TAF8, TAF9, TAGLN2, TAL1, TALDO1, TANGO2, TANGO6, TAOK3, TAP1, TAP2,
TAPBP, TARBP2, TARS1, TARS2, TASP1, TATDN1, TATDN2, TATDN3, TAX1BP1, TBC1D10A, TBC1D10B, TBC1D10C, TBC1D13, TBC1D14, TBC1D16, TBC1D17, TBC1D19, TBC1D2, TBC1D22A, TBC1D22B, TBC1D23, TBC1D24, TBC1D2B, TBC1D30, TBC1D31,
TBC1D4, TBC1D5, TBC1D7, TBC1D8, TBC1D8B, TBC1D9, TBCA, TBCC, TBCD, TBCE, TBK1, TBKBP1, TBL1X, TBL3, TBP, TBPL1, TBX1, TBX10, TBX18, TBX6, TBXA2R, TBXAS1, TC2N, TCAIM, TCAP,
TCEA1, TCEA2, TCEAL8, TCEANC, TCEANC2, TCF12, TCF25, TCF4, TCF7, TCF7L1, TCFL5, TCHP, TCN1, TCOF1, TCP1, TCP11L1, TCP11L2, TCTN3, TDG, TDH, TDP2, TDRD3, TDRD7, TDRKH, TEAD2,
TEAD4, TEC, TECPR1, TEDC1, TEDC2, TEF, TEFM, TELO2, TEN1, TENT2, TENT5B, TEP1, TEPSIN, TERF2, TERF2IP, TES, TESK1, TESK2, TESMIN, TESPA1, TET1, TET3, TEX10, TEX14, TEX2,
TEX261, TFAM, TFAP2A, TFB1M, TFB2M, TFCP2, TFDP1, TFDP2, TFE3, TFEB, TFF1, TFPT, TFR2, TFRC, TGFA, TGFB1, TGFB3, TGFBI, TGFBRAP1, TGIF2, TGM2, TGOLN2, TGS1, THADA, THAP1,
THAP10, THAP11, THAP4, THAP5, THAP6, THAP7, THAP8, THAP9, THBS2, THBS3, THBS4, THEM4, THG1L, THOC1, THOC2, THRAP3, THRB, THRSP, THSD4, THSD8, THTPA, THUMPD2, THUMPD3, THYN1, TIA1,
TIAL1, TICAM1, TIFA, TIGD1, TIGD2, TIGD4, TIGD6, TIMELESS, TIMM10, TIMM10B, TIMM13, TIMM17B, TIMM21, TIMM22, TIMM29, TIMM44, TIMM8A, TIMM8B, TIMM9, TIMMDC1, TIMP1, TINAGL1, TINF2, TIPARP, TIPE1,
TIPIN, TJAP1, TJP1, TJP3, TK1, TK2, TKFC, TLCD1, TLCD2, TLCD3B, TLCD4, TLCD4-RWDD3, TLCD5, TLDC2, TLE1, TLE2, TLE3, TLE5, TLK1, TLK2, TLN1, TLNRD1, TLR1, TLR6, TM2D3,
TM4SF19, TM6SF1, TM7SF2, TM9SF1, TM9SF2, TM9SF4, TMA16, TMBIM6, TMC4, TMC6, TMC7, TMC8, TMCC1, TMCC2, TMCC3, TMCO1, TMED1, TMED10, TMED2, TMED5, TMED7, TMED9, TMEFF1, TMEM100, TMEM101,
TMEM102, TMEM106B, TMEM106C, TMEM108, TMEM109, TMEM11, TMEM114, TMEM115, TMEM116, TMEM121, TMEM121B, TMEM125, TMEM126A, TMEM127, TMEM128, TMEM129, TMEM131, TMEM131L, TMEM135, TMEM140, TMEM144, TMEM147, TMEM14A, TMEM150A, TMEM154,
TMEM156, TMEM160, TMEM161A, TMEM161B, TMEM164, TMEM165, TMEM167A, TMEM167B, TMEM168, TMEM169, TMEM170A, TMEM170B, TMEM179B, TMEM181, TMEM182, TMEM184A, TMEM184C, TMEM185B, TMEM186, TMEM187, TMEM190, TMEM191B, TMEM191C, TMEM192, TMEM198,
TMEM200C, TMEM203, TMEM205, TMEM208, TMEM209, TMEM212, TMEM214, TMEM217, TMEM219, TMEM221, TMEM222, TMEM229A, TMEM230, TMEM233, TMEM234, TMEM238, TMEM239, TMEM242, TMEM243, TMEM245, TMEM247, TMEM248, TMEM25, TMEM250, TMEM258,
TMEM259, TMEM260, TMEM263, TMEM266, TMEM267, TMEM268, TMEM33, TMEM35B, TMEM37, TMEM38B, TMEM39A, TMEM41A, TMEM41B, TMEM42, TMEM43, TMEM44, TMEM45A, TMEM50A, TMEM50B, TMEM51, TMEM53, TMEM59, TMEM60, TMEM62, TMEM63B,
TMEM65, TMEM68, TMEM69, TMEM70, TMEM79, TMEM80, TMEM82, TMEM87A, TMEM87B, TMEM8B, TMEM9, TMEM91, TMEM94, TMEM97, TMIGD2, TMIGD3, TMOD1, TMOD2, TMOD3, TMPPE, TMPRSS11F, TMPRSS9, TMTC1, TMTC3, TMTC4,
TMUB1, TMUB2, TMX2, TMX3, TNFAIP1, TNFAIP2, TNFAIP3, TNFRSF10A, TNFRSF10B, TNFRSF12A, TNFRSF17, TNFRSF19, TNFRSF1A, TNFRSF21, TNFRSF8, TNFSF10, TNFSF12, TNFSF13, TNFSF9, TNIK, TNIP2, TNK2, TNKS, TNKS2, TNNC1,
TNNI3, TNNT1, TNPO2, TNPO3, TNRC18, TNRC6B, TNRC6C, TNS1, TNS2, TOB1, TOE1, TOGARAM1, TOGARAM2, TOM1, TOMM22, TOMM34, TOMM40, TOMM40L, TOMM5, TOMM6, TOMM7, TOMM70, TOP1MT, TOP2B, TOP3A,
TOP3B, TOP6BL, TOPBP1, TOPORS, TOR1A, TOR1AIP1, TOR1AIP2, TOR1B, TOR2A, TOR4A, TOX4, TP53, TP53BP1, TP53BP2, TP53I11, TP53INP1, TP53INP2, TP53TG5, TPD52L1, TPD52L2, TPGS1, TPGS2, TPI1, TPK1, TPM1,
TPM3, TPM4, TPMT, TPO, TPP2, TPR, TPRA1, TPRG1L, TPRKB, TPRN, TPST2, TPX2, TRA2A, TRA2B, TRABD, TRABD2A, TRABD2B, TRADD, TRAF2, TRAF4, TRAF7, TRAJ6, TRAJ7, TRAK1, TRAK2,
TRAM2, TRAP1, TRAPPC10, TRAPPC11, TRAPPC12, TRAPPC13, TRAPPC14, TRAPPC2, TRAPPC2B, TRAPPC3, TRAPPC4, TRAPPC5, TRAPPC6B, TRAPPC9, TRAV8-6, TRBV30, TRDMT1, TREML2, TREML4, TREX1, TRGJP, TRGV5, TRGV8, TRGV9, TRIAP1,
TRIB1, TRIB2, TRIB3, TRIM11, TRIM13, TRIM14, TRIM15, TRIM16, TRIM2, TRIM24, TRIM25, TRIM27, TRIM28, TRIM33, TRIM35, TRIM36, TRIM37, TRIM38, TRIM39, TRIM41, TRIM46, TRIM47, TRIM5, TRIM52, TRIM54,
TRIM55, TRIM56, TRIM58, TRIM59, TRIM6, TRIM6-TRIM34, TRIM63, TRIM67, TRIM69, TRIM7, TRIM72, TRIOBP, TRIP10, TRIP12, TRIP4, TRIP6, TRMO, TRMT1, TRMT10A, TRMT10B, TRMT11, TRMT112, TRMT13, TRMT1L, TRMT2A,
TRMT5, TRMU, TRNAU1AP, TRNP1, TRNT1, TROAP, TRPC4AP, TRPM4, TRPM6, TRPM7, TRPS1, TRPT1, TRPV2, TRPV6, TRUB1, TRUB2, TSACC, TSC1, TSC2, TSC22D1, TSC22D3, TSC22D4, TSEN15, TSEN34, TSEN54,
TSFM, TSGA10, TSHZ2, TSKU, TSLIG1, TSLIG2, TSLIG3B, TSLIG3C, TSLP, TSNARE1, TSNAX, TSNAX-DISC1, TSNAXIP1, TSPAN10, TSPAN13, TSPAN16, TSPAN31, TSPAN32, TSPAN33, TSPAN9, TSPOAP1, TSPYL1, TSPYL4, TSR2, TSSC4,
TSSK6, TSTD2, TTBK1, TTBK2, TTC1, TTC13, TTC16, TTC19, TTC21B, TTC22, TTC23L, TTC27, TTC28, TTC3, TTC31, TTC32, TTC33, TTC38, TTC39B, TTC4, TTC5, TTC6, TTC7A, TTC9B, TTF2,
TTI1, TTI2, TTL, TTLL1, TTLL11, TTLL12, TTLL4, TTLL7, TTPAL, TTYH2, TTYH3, TUB, TUBA1B, TUBA1C, TUBA4A, TUBA4B, TUBAL3, TUBB, TUBB1, TUBB2A, TUBB2B, TUBB4A, TUBB4B, TUBB6, TUBG1,
TUBGCP3, TUFM, TUFT1, TULP2, TULP4, TUSC1, TUSC3, TUT1, TUT4, TUT7, TVP23B, TWF2, TXLNB, TXLNG, TXN, TXN2, TXNDC11, TXNDC12, TXNDC15, TXNDC16, TXNDC17, TXNDC2, TXNDC9, TXNIP, TXNL1,
TXNL4A, TXNRD1, TXNRD2, TYK2, TYMS, TYRO3, TYROBP, TYW1, TYW2, TYW3, TYW5, U2AF1L4, U2AF2, U2SURP, UBA1, UBA2, UBA3, UBA5, UBA52, UBA6, UBAC1, UBALD1, UBALD2, UBAP1, UBAP2,
UBASH3A, UBB, UBC, UBE2A, UBE2D1, UBE2D3, UBE2D4, UBE2E1, UBE2F, UBE2F-SCLY, UBE2G1, UBE2G2, UBE2H, UBE2I, UBE2K, UBE2L6, UBE2M, UBE2N, UBE2O, UBE2Q1, UBE2Q2, UBE2R2, UBE2S, UBE2V1, UBE2W,
UBE2Z, UBE3B, UBE3D, UBE4A, UBE4B, UBFD1, UBIAD1, UBL3, UBL4A, UBL5, UBL7, UBLCP1, UBOX5, UBP1, UBQLN1, UBQLN2, UBQLN4, UBR2, UBR4, UBR5, UBTF, UBXN10, UBXN2A, UBXN2B, UBXN4,
UBXN6, UBXN7, UCHL5, UCK1, UCKL1, UCP2, UCP3, UEVLD, UFC1, UFD1, UFL1, UFSP1, UFSP2, UGDH, UGGT2, UGP2, UGT1A6, UGT8, UHRF2, ULBP1, ULBP2, ULBP3, ULK3, UMAD1, UMPS,
UNC13B, UNC13D, UNC45A, UNC50, UNK, UNKL, UPF3B, UPK1B, UPK2, UPP2, UQCC1, UQCC4, UQCC5, UQCC6, UQCR10, UQCR11, UQCRH, UQCRQ, URB2, URGCP, URGCP-MRPS24, URM1, UROD, USB1, USE1,
USF1, USF2, USH1G, USHBP1, USO1, USP15, USP19, USP2, USP20, USP22, USP24, USP28, USP3, USP30, USP31, USP33, USP35, USP36, USP37, USP38, USP39, USP4, USP40, USP42, USP45,
USP48, USP49, USP5, USP50, USP51, USP53, USP54, USP6NL, USP7, USP9X, USPL1, UTP11, UTP15, UTP18, UTP23, UTP25, UTP3, UTP4, UTP6, UVRAG, UVSSA, UXT, VAC14, VAMP2, VAMP3,
VAMP4, VAMP7, VAMP8, VANGL1, VANGL2, VAPA, VARS1, VARS2, VASP, VAV1, VAX2, VCL, VCPIP1, VCPKMT, VDAC2, VDR, VEGFA, VEPH1, VEZT, VGF, VGLL4, VILL, VIM, VIPAS39, VIPR2,
VIRMA, VKORC1, VLDLR, VMA22, VPS11, VPS13B, VPS13C, VPS16, VPS18, VPS25, VPS26A, VPS26C, VPS29, VPS33A, VPS33B, VPS35L, VPS37A, VPS37B, VPS37D, VPS41, VPS45, VPS4B, VPS50, VPS51, VPS52,
VPS54, VPS72, VPS9D1, VRK1, VRK3, VSIG10L, VSNL1, VTA1, VTI1A, VTI1B, VWA1, VWA5A, VWA7, VWA8, VWDE, WAC, WAPL, WARS1, WARS2, WAS, WASF1, WASF2, WASHC2C, WASHC5, WASL,
WBP1, WBP1L, WBP2, WBP4, WDFY2, WDFY3, WDHD1, WDPCP, WDR1, WDR11, WDR12, WDR13, WDR18, WDR20, WDR24, WDR25, WDR26, WDR27, WDR31, WDR33, WDR35, WDR36, WDR37, WDR41, WDR44,
WDR46, WDR47, WDR5, WDR53, WDR55, WDR59, WDR5B, WDR6, WDR62, WDR7, WDR74, WDR75, WDR76, WDR81, WDR82, WDR83, WDR83OS, WDR86, WDR87, WDR89, WDR91, WDR93, WDTC1, WEE1, WFDC3,
WHAMM, WHR1, WHRN, WIPF1, WIPF2, WIPI2, WIZ, WNK1, WNK4, WNT2B, WNT5A, WNT9B, WRAP53, WRAP73, WRN, WRNIP1, WSB1, WSB2, WT1, WTAP, WWC2, WWP2, XAB2, XBP1, XIAP,
XKR8, XKR9, XPA, XPC, XPNPEP3, XPO1, XPO5, XPO6, XPO7, XPOT, XRCC2, XRCC4, XRCC6, XRRA1, XTBD1, XXYLT1, XYLT2, YAE1, YAF2, YAP1, YARS1, YBEY, YBX1, YBX3, YDJC,
YEATS2, YEATS4, YES1, YIF1B, YIPF1, YIPF2, YIPF3, YIPF4, YIPF5, YJU2, YJU2B, YKT6, YLPM1, YOD1, YPEL3, YPEL4, YPEL5, YTHDC1, YTHDF1, YTHDF2, YTHDF3, YWHAB, YWHAG, YWHAQ, YWHAZ,
YY1, YY1AP1, ZAP70, ZBED1, ZBED11, ZBED4, ZBED5, ZBED6, ZBED8L, ZBTB1, ZBTB10, ZBTB11, ZBTB12, ZBTB17, ZBTB18, ZBTB2, ZBTB20, ZBTB21, ZBTB22, ZBTB26, ZBTB35, ZBTB37, ZBTB38, ZBTB4, ZBTB40,
ZBTB44, ZBTB45, ZBTB48, ZBTB5, ZBTB6, ZBTB7A, ZBTB7B, ZBTB8A, ZC2HC1C, ZC3H10, ZC3H11A, ZC3H11D, ZC3H12A, ZC3H15, ZC3H3, ZC3H4, ZC3H6, ZC3H7B, ZC3H8, ZC3HC1, ZCCHC2, ZCCHC24, ZCCHC3, ZCCHC4, ZCCHC7,
ZCCHC8, ZCCHC9, ZCRB1, ZCWPW1, ZCWPW2, ZDHHC12, ZDHHC14, ZDHHC16, ZDHHC17, ZDHHC18, ZDHHC2, ZDHHC21, ZDHHC24, ZDHHC3, ZDHHC4, ZDHHC5, ZDHHC6, ZDHHC7, ZDHHC8, ZDHHC9, ZEB1, ZEB2, ZER1, ZFAND1, ZFAND2A,
ZFAND6, ZFAT, ZFHX2, ZFHX4, ZFP1, ZFP14, ZFP30, ZFP36, ZFP36L1, ZFP36L2, ZFP37, ZFP62, ZFP64, ZFP69, ZFP69B, ZFP82, ZFP90, ZFP91, ZFP91-CNTF, ZFR, ZFTRAF1, ZFX, ZFYVE1, ZFYVE19, ZFYVE26,
ZFYVE28, ZFYVE9, ZGPAT, ZGRF1, ZKSCAN2, ZKSCAN3, ZKSCAN4, ZKSCAN5, ZKSCAN8, ZMAT3, ZMAT5, ZMIZ1, ZMPSTE24, ZMYM2, ZMYM3, ZMYM6, ZMYND10, ZMYND11, ZMYND19, ZMYND8, ZNF10, ZNF106, ZNF112, ZNF114, ZNF117,
ZNF12, ZNF121, ZNF133, ZNF134, ZNF138, ZNF14, ZNF140, ZNF142, ZNF146, ZNF148, ZNF155, ZNF16, ZNF160, ZNF165, ZNF169, ZNF17, ZNF174, ZNF175, ZNF18, ZNF180, ZNF181, ZNF182, ZNF184, ZNF189, ZNF195,
ZNF2, ZNF200, ZNF202, ZNF205, ZNF211, ZNF212, ZNF213, ZNF215, ZNF217, ZNF221, ZNF222, ZNF223, ZNF224, ZNF225, ZNF226, ZNF227, ZNF229, ZNF23, ZNF230, ZNF233, ZNF234, ZNF235, ZNF239, ZNF24, ZNF248,
ZNF25, ZNF250, ZNF251, ZNF26, ZNF260, ZNF263, ZNF266, ZNF268, ZNF274, ZNF275, ZNF276, ZNF277, ZNF280A, ZNF280B, ZNF280C, ZNF280D, ZNF281, ZNF282, ZNF283, ZNF284, ZNF286A, ZNF286B, ZNF292, ZNF296, ZNF3,
ZNF30, ZNF300, ZNF304, ZNF317, ZNF318, ZNF319, ZNF32, ZNF320, ZNF324, ZNF324B, ZNF326, ZNF329, ZNF331, ZNF335, ZNF337, ZNF33A, ZNF33B, ZNF34, ZNF341, ZNF343, ZNF346, ZNF35, ZNF350, ZNF354A, ZNF354B,
ZNF358, ZNF365, ZNF366, ZNF367, ZNF37A, ZNF383, ZNF384, ZNF385A, ZNF391, ZNF394, ZNF395, ZNF396, ZNF398, ZNF408, ZNF41, ZNF410, ZNF414, ZNF416, ZNF417, ZNF419, ZNF420, ZNF423, ZNF425, ZNF426, ZNF428,
ZNF432, ZNF436, ZNF44, ZNF440, ZNF444, ZNF446, ZNF449, ZNF45, ZNF451, ZNF460, ZNF461, ZNF467, ZNF473, ZNF474, ZNF48, ZNF485, ZNF487, ZNF488, ZNF490, ZNF500, ZNF501, ZNF510, ZNF511, ZNF511-PRAP1, ZNF513,
ZNF514, ZNF518A, ZNF518B, ZNF521, ZNF524, ZNF526, ZNF527, ZNF529, ZNF530, ZNF540, ZNF544, ZNF546, ZNF549, ZNF551, ZNF552, ZNF554, ZNF555, ZNF556, ZNF557, ZNF558, ZNF561, ZNF562, ZNF565, ZNF566, ZNF567,
ZNF569, ZNF57, ZNF570, ZNF571, ZNF572, ZNF574, ZNF575, ZNF577, ZNF579, ZNF580, ZNF581, ZNF582, ZNF584, ZNF585A, ZNF585B, ZNF586, ZNF587, ZNF587B, ZNF589, ZNF592, ZNF593, ZNF596, ZNF605, ZNF607, ZNF609,
ZNF613, ZNF614, ZNF615, ZNF616, ZNF619, ZNF620, ZNF621, ZNF622, ZNF623, ZNF624, ZNF627, ZNF628, ZNF629, ZNF638, ZNF641, ZNF646, ZNF649, ZNF652, ZNF655, ZNF664, ZNF668, ZNF669, ZNF670, ZNF670-ZNF695, ZNF671,
ZNF672, ZNF684, ZNF688, ZNF689, ZNF691, ZNF692, ZNF696, ZNF7, ZNF704, ZNF706, ZNF713, ZNF721, ZNF736, ZNF74, ZNF740, ZNF747, ZNF749, ZNF75A, ZNF75D, ZNF764, ZNF768, ZNF77, ZNF770, ZNF771, ZNF772,
ZNF774, ZNF776, ZNF778, ZNF780A, ZNF784, ZNF785, ZNF786, ZNF787, ZNF79, ZNF790, ZNF791, ZNF799, ZNF8, ZNF804B, ZNF805, ZNF81, ZNF821, ZNF827, ZNF83, ZNF837, ZNF839, ZNF84, ZNF841, ZNF843, ZNF846,
ZNF850, ZNF860, ZNF862, ZNF875, ZNF879, ZNF891, ZNF92, ZNFX1, ZNHIT1, ZNHIT2, ZNHIT3, ZNHIT6, ZNRD2, ZNRF1, ZNRF2, ZNRF3, ZRANB2, ZRANB3, ZRSR2, ZSCAN12, ZSCAN16, ZSCAN2, ZSCAN20, ZSCAN22, ZSCAN23,
ZSCAN25, ZSCAN26, ZSCAN29, ZSCAN30, ZSCAN31, ZSCAN32, ZSCAN5A, ZSCAN9, ZSWIM7, ZSWIM8, ZSWIM9, ZUP1, ZW10, ZWILCH, ZXDC, ZYG11B, ZYX, ZZZ3
